Organism: Nakaseomyces glabratus CBS 138
Source: Gene Ontology annotations
Aspect: biological process
Evidence codes: IMP mutant phenotype

Genes annotated directly (1):
- DAP1 (Dap1p): acts upstream of or within, IMP PMID:23496820

GO term: regulation of ergosterol biosynthetic process
Any process that modulates the frequency, rate or extent of the chemical reactions and pathways resulting in the formation of ergosterol.
Identifier: GO:0032443
Parent terms: is a regulation of sterol biosynthetic process; is a regulation of alcohol biosynthetic process
Regulates: regulates ergosterol biosynthetic process
